# 6-nitroquipazine

Organism: Homo sapiens
Source: DSigDB
Evidence: ChEMBL activity

Targets (1):
- CYP1A2 (cytochrome P450 family 1 subfamily A member 2): AC50 1995.26 nM
